Phenotype: Biliary tract neoplasm
Species: Homo sapiens
Database: Human Phenotype Ontology gene annotations
Description: A tumor (abnormal growth of tissue) of the biliary system.
Identifier: HP:0100574
Parent terms: is a Neoplasm of the gastrointestinal tract; is a Abnormal biliary tract morphology
Child terms with annotated genes: Cholangiocarcinoma (9); Neoplasm of the gallbladder (7)

Genes with this phenotype in their diseases (6):
- PTPN3 (protein tyrosine phosphatase non-receptor type 3): Cholangiocarcinoma (ORPHA:70567, very frequent)
- ROS1 (ROS proto-oncogene 1, receptor tyrosine kinase): Cholangiocarcinoma (ORPHA:70567, very frequent)
- BRCA1 (BRCA1 DNA repair associated): Cholangiocarcinoma (ORPHA:70567, very frequent)
- RNF43 (ring finger protein 43): Serrated polyposis syndrome (ORPHA:157798, very rare)
- BRCA2 (BRCA2 DNA repair associated): Cholangiocarcinoma (ORPHA:70567, very frequent)
- STK11 (serine/threonine kinase 11): Peutz-Jeghers syndrome (ORPHA:2869, occasional)

Further genes annotated to more specific terms (11):
APC, ARSA, BMP6, DZIP1L, GPR35, HFE, MST1, PKHD1, PSAP, SEMA4D, TCF4
